Organism: Homo sapiens
Source: Harmonizome dataset MW Enzyme Metabolite Associations
Set type: metabolite
Association: protein-metabolite associations from low-throughput or high-throughput metabolomics studies
Measurement: association by data aggregation

Genes (12):
G6PC1 G6PC2 G6PC3 G6PD GCK GPI HK1 HK2 HK3 ISYNA1 PGM1 PGM2

Set: beta-D-Glucose 6-phosphate
A D-glucopyranose 6-phosphate in which the anomeric centre has beta-configuration. (Chemical Entities of Biological Interest Ontology, CHEBI_17719)
Link: https://www.kegg.jp/entry/C00092
